Hexokinase-2 (HK2)
Therapeutic Target Database, clinical trial target

Gene: HK2
Synonyms: Muscle form hexokinase; Hexokinase type II; HK II
Class: Hexokinase family
EC number: EC 2.7.1.1
Function: cytosol, membrane, mitochondrial outer membrane, fructokinase activity, glucokinase activity, hexokinase activity, mannokinase activity, apoptotic mitochondrial changes, canonical glycolysis, cellular glucose homeostasis.

Drugs by highest clinical status
Phase 2: VDA-1102 (modulator)
